Organism: Mus musculus
Source: Alliance of Genome Resources curated wild-type expression
Aspect: anatomical structure

Genes expressed here (10):
- Bcl11b (B cell leukemia/lymphoma 11B): (TS28, immunohistochemistry) PMID:27287879; (TS27, immunohistochemistry) PMID:27287879; 1 more
- Fgfr1 (fibroblast growth factor receptor 1): (TS24, RNA in situ) PMID:31613912
- Hes6 (hairy and enhancer of split 6): (TS26, RNA in situ) PMID:21322090
- Fgfr2 (fibroblast growth factor receptor 2): (TS24, RNA in situ) PMID:31613912
- Etv5 (ets variant 5): (TS24, RNA in situ) PMID:31613912; (TS26, RNA in situ) PMID:31613912
- Axin2 (axin 2): (TS26, knock-in reporter) PMID:31613912; (TS24, knock-in reporter) PMID:31613912
- Krt14 (keratin 14): (TS27, immunohistochemistry) PMID:27287879; (TS28, immunohistochemistry) PMID:27287879
- Etv4 (ets variant 4): (TS26, RNA in situ) PMID:31613912; (TS24, RNA in situ) PMID:31613912
- Fgfr3 (fibroblast growth factor receptor 3): (TS24, RNA in situ) PMID:31613912
- Gli1 (GLI-Kruppel family member GLI1): (TS26, knock-in reporter) PMID:31613912; (TS24, knock-in reporter) PMID:31613912

Structure: soft palate epithelium
Identifier: EMAPA:18950
Parent terms: is a palate epithelium; part of soft palate
